SHPRH human tf ARCHS4 coexpression
Homo sapiens, Enrichr library ARCHS4 TFs Coexp

Set type: genes whose expression correlates most with the named gene across public RNA-seq samples
Resource: http://amp.pharm.mssm.edu/archs4

Genes (299):
ERVW-1, TRAPPC3L, RIF1, TBC1D32, TBCK, HTRA4, ARID1B, ZNF714, SHC4, KIAA2012, ZNF431, ATP10B, SFXN2, GSTO2, ATP9B, HTN1, RP5-1000K24.2, FAM241A, UNC80, N4BP2L2, TCF4, TEX35, POTEC, FRK, CPLANE1,
SFT2D2, CCDC30, DTWD1, DNM1P51, SLC14A2, RP11-484L7.2, RPAP2, STK3, SPTLC3, UTS2B, DDHD1, NOPCHAP1, RAB3GAP2, KCNB1, TEX9, BLOC1S6, ZNF562, BRWD1, ADAMTSL3, VPS13B, REXO1L1P, FCRL5, KCNE4, ASTN2, EFHC1,
ANKRD36C, SPATA6L, ASB3, TCAF2, ASCC1, PCDHB4, ADAM32, BMPR1A, NXNL2, FTO, PPIP5K2, CYP46A1, FSIP2, RWDD4P1, ZC3H11D, C4orf36, TTC7B, AL023806.1, WTIP, CLN5, CCDC171, AFG2A, MCF2L2, ATRX, ANKRD20A3P,
PCMTD1, DELEC1, ASPA, CCDC125, RP11-453N18.1, HERC1, STIM2, ZNF814, CTCF, WDPCP, MORC4, RP11-153M7.3, OR10V3P, CEP112, ORC4, MAGI2, BMS1P1, DPY19L2P2, EFCAB3, TMEM45A, ZNF670-ZNF695, HELB, DYNAP, AC024560.3, IQCF3,
ZBTB11, RP11-74M13.4, ANKRD36, TUT4, KRABD2, MBD5, ZNF471, POU5F2, PEAK1, RICTOR, MAB21L3, RP11-631M6.2, WDR7, RGPD5, GOLGA2P5, CCDC144A, TMEM212, HLA-L, AFF3, TAF1L, CEP128, SPDYA, FBXO15, RP11-454F8.2, CYB5R4,
RP4-673D20.3, ZNF280D, DNAJC10, ABCA9, TIGD1, ZDHHC15, STK33, AP002962.1, PUS7L, RANBP17, RP11-124L9.2, PBX4, KYNU, GPR137C, IGFL4, CTDSPL2, CCDC158, TPH2, USP33, ZNF891, CCDC91, CFAP69, MMS22L, UGGT2, THAP12P9,
CACNB4, FNDC4, CCDC90B, RP11-307A17.2, CCDC144BP, ADNP, SRD5A1, B4GALNT2, ANKLE1, CAPS2, ZNF37BP, AKAP9, RP11-749H20.3, LINC00933, GALR1, RP11-849F2.7, RP11-646I6.3, TNRC6B, LINC02898, TTC34, RP5-1063M23.3, INO80D, LHFPL5, RO60, ZNF292,
KIAA1328, OLA1P3, EPPIN, INO80C, AC008565.1, LCLAT1, ZNF333, ARHGAP28, REV3L, ZSCAN30, LRRTM4, GLIPR1L2, GPATCH2L, ATXN3, GAREM1, RP11-57K17.1, ACOT11, GLB1L3, RP11-455G16.1, MTRFR, SULT1B1, CPT1C, PRDM5, CTSLP2, RP11-1264N5.1,
ZNF480, CTD-2554C21.2, ZMYND11, DMXL1, AC008072.1, MYLK3, RASAL2, CCDC148, MPV17L, RP11-536C10.3, RBM28, SRSF12, RBM6, FRMD4B, ZZZ3, GADL1, KIR3DX1, CDKL5, CCDC122, ANKRD36B, DISP1, RP11-386I23.1, RSPRY1, RUFY2, HTN3,
ANKRD20A19P, SMAD2, MDM4, MYORG, IFT74, RP11-226E21.4, TAFA1, BAZ2B, ERV3-1, CECR7, ARID4B, TMEM182, RP11-526A4.1, FBXL2, ARK2C, SLFN12L, ARL17A, ZNF621, FAM228B, FAM47E, NEDD4, L3MBTL4, PLEKHA5, XRCC2, PHIP,
DYNC1I1, CCDC88A, EPB41L4A, ANKRD36BP2, SNRPB2, PHF6, NUGGC, CSMD3, ALG11, AKR1B15, KLF8, ZNF8, EXOG, CFAP54, RASEF, TNRC6A, TMC2, LDHAL6CP, UPF3AP2, OPRM1, ODF2L, ZNF780A, ALPK1, INTU, MATCAP2,
ZNF445, CCDC169, ZNF37A, SCB-64M4.1, PARP15, RBBP6, ARL17B, EFCAB6, MRPL42, ASB4, SHISA9, APOL4, KCNV1, CYSLTR1, RP11-1023L17.1, CYB5R5, SZT2, MIPOL1, AP000769.1, INSL4, PCDHA4, FGF13, SLC22A25, ZNF519
